Organism: Homo sapiens
Source: Enrichr library Virus-Host PPI P-HIPSTer 2020
Set type: human proteins that interact, or are predicted to interact, with a virus or viral protein
Resource: http://phipster.org/

Genes (15):
- YWHAG (tyrosine 3-monooxygenase/tryptophan 5-monooxygenase activation protein gamma)
- SRC (SRC proto-oncogene, non-receptor tyrosine kinase)
- SFN (stratifin)
- YWHAQ (tyrosine 3-monooxygenase/tryptophan 5-monooxygenase activation protein theta)
- STAT1 (signal transducer and activator of transcription 1)
- YWHAB (tyrosine 3-monooxygenase/tryptophan 5-monooxygenase activation protein beta)
- RBL2 (RB transcriptional corepressor like 2)
- ATM (ATM serine/threonine kinase)
- GRB2 (growth factor receptor bound protein 2)
- RBL1 (RB transcriptional corepressor like 1)
- RB1 (RB transcriptional corepressor 1)
- YWHAE (tyrosine 3-monooxygenase/tryptophan 5-monooxygenase activation protein epsilon)
- YWHAZ (tyrosine 3-monooxygenase/tryptophan 5-monooxygenase activation protein zeta)
- YWHAH (tyrosine 3-monooxygenase/tryptophan 5-monooxygenase activation protein eta)
- STAT3 (signal transducer and activator of transcription 3)

Set: Monkeypox virus Zaire-96-I-16 H7R (gene: H7R)
